Relations of Homo sapiens RRM2B in curated interaction databases, through Pathway Commons

RRM2B interacts with ACE2 (BioGRID) [PMID 34709727]; AICDA (BioGRID) [PMID 23277564]; ATF2 (BIND) [PMID 15546613]; ATG16L1 (BioGRID) [PMID 37689310]; ATM (IntAct/DIP/BioGRID) [PMID 19015526]; ATRIP (IntAct/DIP) [PMID 19015526]; BAG2 (BioGRID) [PMID 33961781]; BSG (BioGRID) [PMID 34709727]; CDKN1A (BioGRID) [PMID 17210678]; CHUK (BIND) [PMID 15808510]; CLEC4D (BioGRID) [PMID 34709727]; CLEC4E (BioGRID) [PMID 34709727]; CTNNB1 (BIND) [PMID 15592430]; CTSL (BioGRID) [PMID 34709727]; DDA1 (BioGRID) [PMID 37689310]; DPP4 (BioGRID) [PMID 34709727]; E2F1 (BIND) [PMID 11799067, 15706352]; E2F2 (BIND) [PMID 15706352]; E2F3 (BIND) [PMID 15706352]; E2F4 (BIND) [PMID 11799067, 15525513, 15706352, 15782160]; ENTPD7 (BioGRID) [PMID 33961781]; EPHA1 (IntAct/BioGRID) [PMID 35384245]; ERBB2 (BIND) [PMID 15380516]; ESR1 (BIND) [PMID 15808510]; FGFR2 (IntAct/BioGRID) [PMID 35384245].
RRM2B interacts with FUBP1 (BIND) [PMID 15502847]; FURIN (BioGRID) [PMID 34709727]; FZR1 (IntAct/BioGRID) [PMID 28514442, 33961781]; GMFB (BioGRID) [PMID 33961781]; H4C1 (BIND) [PMID 15765097]; H4C11 (BIND) [PMID 15765097]; H4C12 (BIND) [PMID 15765097]; H4C13 (BIND) [PMID 15765097]; H4C14 (BIND) [PMID 15765097]; H4C15 (BIND) [PMID 15765097]; H4C16 (BIND) [PMID 15765097]; H4C2 (BIND) [PMID 15765097]; H4C3 (BIND) [PMID 15765097]; H4C4 (BIND) [PMID 15765097]; H4C5 (BIND) [PMID 15765097]; H4C6 (BIND) [PMID 15765097]; H4C8 (BIND) [PMID 15765097]; H4C9 (BIND) [PMID 15765097]; HDAC1 (BIND) [PMID 15674334]; HSPA1A (BioGRID) [PMID 32687490]; HSPA1B (BioGRID) [PMID 32687490]; HSPA2 (BioGRID) [PMID 33961781]; HSPA7 (BioGRID) [PMID 32687490]; IFI35 (BIND) [PMID 15380516]; IFITM3 (BioGRID) [PMID 34709727].
RRM2B interacts with INPPL1 (IntAct/BioGRID) [PMID 26186194, 28514442, 33961781]; INTS13 (BioGRID) [PMID 35831314]; JUN (BIND) [PMID 15546613]; MCM2 (BioGRID) [PMID 25963833]; MDM2 (IntAct/DIP/BioGRID) [PMID 19015526]; MET (IntAct/BioGRID) [PMID 35384245]; MRE11 (IntAct/DIP) [PMID 19015526]; MYC (BIND) [PMID 15856024]; NABP2 (BioGRID) [PMID 33961781]; NBN (IntAct/DIP) [PMID 19015526]; NCOA3 (BIND) [PMID 15808510]; NFATC2 (BIND) [PMID 15897878]; NHERF2 (BioGRID) [PMID 33961781]; ORC2 (BIND) [PMID 15910003]; ORC4 (IntAct/BioGRID) [PMID 25416956]; PLK1 (BioGRID) [PMID 25659891]; POLR2A (BIND) [PMID 15808510, 15899964]; PRKCD (BIND) [PMID 12805378]; RAD50 (IntAct/DIP) [PMID 19015526]; RARA (BIND) [PMID 12805378]; RBL2 (BIND) [PMID 15525513]; REST (BIND) [PMID 15035981]; RNF4 (BioGRID) [PMID 33961781]; RNF41 (IntAct/BioGRID) [PMID 25910212]; RPS27A (DIP) [PMID 19015526].
RRM2B interacts with RRM1 (IntAct/DIP/BioGRID/HPRD) [PMID 12615712, 14583450, 19015526, 20159953, 28514442, 33961781]; RRM2 (IntAct/BioGRID/HPRD) [PMID 14729598, 26186194, 28514442, 33961781]; SIRT6 (BioGRID) [PMID 34244565]; SMARCA4 (BIND) [PMID 15035981]; SMARCC2 (BIND) [PMID 15035981]; SP1 (BIND) [PMID 15674334]; SPAG9 (IntAct/BioGRID) [PMID 28514442]; SRPK2 (BioGRID) [PMID 26167880]; TAF1 (BIND) [PMID 15899964]; TBC1D32 (BioGRID) [PMID 32060556]; TCF7L2 (BIND) [PMID 16007074]; TMEM263 (BioGRID) [PMID 33961781]; TMOD2 (IntAct/BioGRID) [PMID 26186194, 28514442, 33961781]; TMPRSS11B (BioGRID) [PMID 34709727]; TMPRSS2 (BioGRID) [PMID 34709727]; TMPRSS4 (BioGRID) [PMID 34709727]; TOP3B (BioGRID) [PMID 34709727]; TP53 (BIND/IntAct/DIP/BioGRID/HPRD) [PMID 12615712, 14623878, 15607964, 15674334, 19015526]; TPM2 (IntAct/BioGRID) [PMID 28514442]; TRIM67 (BioGRID) [PMID 36215168]; UBA52 (DIP) [PMID 19015526]; UBB (DIP) [PMID 19015526]; UBC (IntAct/DIP) [PMID 19015526]; XRCC5 (BIND) [PMID 15910003]; ZBTB17 (BIND) [PMID 15856024].
RRM2B interacts with ZNF131 (BioGRID) [PMID 26841866]; ZNF236 (BIND) [PMID 15897878].
RRM2B is affected by iron(3+) (IntAct) [PMID 14681455, 18997010, 24600515]; magnesium(2+) (IntAct) [PMID 14681455, 18997010, 24600515].
RRM2B is in a complex with RRM1 (IntAct) [PMID 14681455, 18997010, 24600515].